Organism: Xenopus tropicalis
Source: Alliance of Genome Resources disease annotations
Evidence codes: IEA electronic annotation

Associated genes (34):
- bax (BCL2-associated X protein): marker via orthology, IEA based on Bax (Rno)
- bid (BH3 interacting domain death agonist): marker via orthology, IEA based on Bid (Rno)
- casp10 (caspase 10): marker via orthology, IEA based on Casp8 (Rno)
- casp3.2 (caspase 3, gene 2): marker via orthology, IEA based on Casp3 (Rno)
- casp8 (caspase 8): marker via orthology, IEA based on Casp8 (Rno)
- casp9 (caspase 9): marker via orthology, IEA based on Casp9 (Rno)
- cat (catalase, gene 1): implicated via orthology, IEA based on Cat (Rno)
- cat.2 (catalase, gene 2): implicated via orthology, IEA based on Cat (Rno)
- cat.3 (catalase, gene 3): implicated via orthology, IEA based on Cat (Rno)
- clec4ml (C-type lectin domain family 4 member M like): marker via orthology, IEA based on CD209 (Hsa)
- cxcl2 (C-X-C motif chemokine ligand 2): marker via orthology, IEA based on Cxcl1 (Rno)
- dag1 (dystroglycan 1): implicated via orthology, IEA based on DAG1 (Hsa)
- edn1 (endothelin 1): marker via orthology, IEA based on Edn1 (Rno)
- epas1 (endothelial PAS domain protein 1): marker via orthology, IEA based on Epas1 (Rno)
- gstm1 (glutathione S-transferase mu 1): implicated via orthology, IEA based on GSTM1 (Hsa)
- gstt1 (glutathione S-transferase theta 1): implicated via orthology, IEA based on GSTT1 (Hsa)
- hif1a (hypoxia inducible factor 1 subunit alpha): marker via orthology, IEA based on Hif1a (Rno)
- il1b (interleukin 1 beta): marker via orthology, IEA based on IL1B (Hsa)
- kdrl (kinase insert domain receptor like): implicated via orthology, IEA based on FLT1 (Hsa)
- LOC100490385 (glutathione S-transferase P 1): implicated via orthology, IEA based on GSTP1 (Hsa)
- LOC100496055 (pulmonary surfactant-associated protein D): implicated via orthology, IEA based on SFTPD (Hsa)
- LOC101730710 (glutathione S-transferase P 1): implicated via orthology, IEA based on GSTP1 (Hsa)
- LOC105946938 (interleukin-1 beta-like): marker via orthology, IEA based on IL1B (Hsa)
- mbl2 (mannose binding lectin 2): implicated via orthology, IEA based on MBL2 (Hsa)
- mif (macrophage migration inhibitory factor): marker via orthology, IEA based on MIF (Hsa)
- muc1 (mucin 1, cell surface associated): marker via orthology, IEA based on MUC1 (Hsa)
- nfkbia (NFKB inhibitor alpha): implicated via orthology, IEA based on NFKBIA (Hsa)
- serpine1 (serpin peptidase inhibitor, clade E (nexin, plasminogen activator inhibitor type 1), member 1): marker via orthology, IEA based on SERPINE1 (Hsa)
- sftpa (surfactant, pulmonary-associated protein A): implicated via orthology, IEA based on SFTPA1 (Hsa)
- sftpb (surfactant, pulmonary-associated protein B): implicated via orthology, IEA based on SFTPB (Hsa)
- tnf (tumor necrosis factor): implicated via orthology, IEA based on TNF (Hsa)
- tp53 (tumor protein p53): marker via orthology, IEA based on Tp53 (Rno)
- vdr (vitamin D receptor): implicated via orthology, IEA based on VDR (Hsa)
- XB5952892 (uncharacterized XB5952892): implicated via orthology, IEA based on SFTPD (Hsa)

Disease: bronchopulmonary dysplasia
A lung disease that is characterized by underdeveloped lungs in newborns that can be easily irritated or inflamed after birth resulting in damage to the alveoli of the lungs and bronchi. Most newborns who develop BPD are born more than 10 weeks before their due dates, weigh less than 2 pounds at birth, and have breathing problems.
Identifier: DOID:11650
Synonyms: bronchopulmonary dysplasia of newborn; bronchopulmonary dysplasias; Chronic lung disease of prematurity; Neonatal chronic lung disease; neonatal chronic respiratory disease; perinatal bronchopulmonary dysplasia
Parent terms: is a Ventilator-Induced Lung Injury; is a Premature Infant Diseases
